Relations of Homo sapiens EPS8L2 in curated interaction databases, through Pathway Commons

EPS8L2 interacts with ABI1 (BioGRID) [PMID 14565974, 35831314]; ACTG1 (BioGRID) [PMID 14565974]; AHCY (IntAct) [PMID 28877994]; APEX1 (BioGRID) [PMID 28986522]; APP (BioGRID) [PMID 21832049]; ASTE1 (IntAct/BioGRID) [PMID 28514442, 33961781]; ATXN2L (BioGRID) [PMID 35831314]; C8orf76 (BioGRID) [PMID 33961781]; CCR1 (BioGRID) [PMID 33961781]; CD3E (IntAct) [PMID 17617578]; CDC5L (IntAct/BioGRID) [PMID 20467437]; CDH1 (BioGRID) [PMID 25468996]; CDV3 (BioGRID) [PMID 35831314]; CFTR (IntAct) [PMID 29924966]; CTSD (IntAct) [PMID 32814053]; CTTN (IntAct) [PMID 28877994]; DDX6 (BioGRID) [PMID 35831314]; DMWD (IntAct) [PMID 32814053]; DNAJB6 (BioGRID) [PMID 33961781]; EVL (BioGRID) [PMID 35831314]; FBXW7 (BioGRID) [PMID 33658012]; FGFR1OP2 (BioGRID) [PMID 33961781]; FNDC5 (BioGRID) [PMID 33961781]; FSCN1 (BioGRID) [PMID 31298480]; GGH (BioGRID) [PMID 35831314].
EPS8L2 interacts with GOT1 (BioGRID) [PMID 33961781]; GRN (IntAct) [PMID 32814053]; HNRNPA2B1 (BioGRID) [PMID 35831314]; HSPA8 (BioGRID) [PMID 33961781]; KIF1B (IntAct) [PMID 32814053]; LRRK2 (IntAct) [PMID 24947832]; MBNL1 (BioGRID) [PMID 33961781]; MKI67 (BioGRID) [PMID 35831314]; MRPL38 (BioGRID) [PMID 33961781]; NAGA (BioGRID) [PMID 35831314]; NAPA (IntAct) [PMID 28877994]; NAPG (IntAct) [PMID 28877994]; NAXE (BioGRID) [PMID 26344197]; NEFL (IntAct) [PMID 32814053]; NTNG1 (BioGRID) [PMID 33961781]; OPTN (BioGRID) [PMID 33545068]; OR2A4 (BioGRID) [PMID 33961781]; PHGDH (IntAct) [PMID 28877994]; PLEKHA7 (IntAct) [PMID 28877994]; PRC1 (BioGRID) [PMID 31586073]; PRKN (BioGRID) [PMID 35256949, 35509820]; PTK2 (IntAct/BioGRID) [PMID 21900206]; PUS7L (BioGRID) [PMID 33961781]; RABGGTA (BioGRID) [PMID 33961781]; RABIF (BioGRID) [PMID 35831314].
EPS8L2 interacts with RIN3 (IntAct/BioGRID) [PMID 25814554]; RPL23 (BioGRID) [PMID 21988832]; RPN1 (IntAct) [PMID 28877994]; RPRD1B (IntAct) [PMID 28877994]; RPS6KA3 (BioGRID) [PMID 35831314]; RPSA (IntAct) [PMID 28877994]; RRBP1 (IntAct) [PMID 28877994]; RSPRY1 (IntAct) [PMID 28877994]; SAFB (IntAct) [PMID 28877994]; SASH1 (BioGRID) [PMID 30480076]; SDC4 (IntAct) [PMID 28877994]; SEC13 (IntAct) [PMID 28877994]; SEC23A (IntAct) [PMID 28877994]; SEC23B (IntAct) [PMID 28877994]; SEC24C (IntAct) [PMID 28877994]; SEH1L (IntAct) [PMID 28877994]; SEMA7A (IntAct) [PMID 28877994]; SEPHS1 (IntAct) [PMID 28877994]; SEPTIN2 (IntAct) [PMID 28877994]; SEPTIN7 (IntAct) [PMID 28877994]; SERBP1 (BioGRID) [PMID 33961781]; SERPINH1 (IntAct) [PMID 28877994]; SET (IntAct) [PMID 28877994]; SETD1A (IntAct) [PMID 28877994]; SF1 (IntAct) [PMID 28877994].
EPS8L2 interacts with SFPQ (IntAct) [PMID 28877994]; SGF29 (IntAct) [PMID 28877994]; SGTA (IntAct) [PMID 28877994]; SH3GL1 (IntAct) [PMID 28877994]; SH3KBP1 (IntAct) [PMID 28877994]; SHKBP1 (IntAct) [PMID 28877994]; SIPA1L3 (IntAct) [PMID 28877994]; SLBP (IntAct) [PMID 28877994]; SLC12A8 (BioGRID) [PMID 33961781]; SMAD4 (BioGRID) [PMID 31932471]; SMN1 (IntAct) [PMID 28877994]; SMN2 (IntAct) [PMID 28877994]; SMTN (IntAct) [PMID 28877994]; SNRNP70 (IntAct) [PMID 28877994]; SNW1 (IntAct/BioGRID) [PMID 20467437, 28877994]; SNX9 (IntAct) [PMID 28877994]; SORBS1 (IntAct) [PMID 28877994]; SORBS2 (IntAct) [PMID 28877994]; SOS1 (BioGRID) [PMID 14565974, 35831314]; SPINT1 (IntAct) [PMID 28877994]; SPRED1 (IntAct) [PMID 32814053]; SPTAN1 (IntAct) [PMID 28877994]; SPTBN1 (IntAct) [PMID 28877994]; SQSTM1 (IntAct) [PMID 28877994]; SRC (IntAct) [PMID 28877994].
EPS8L2 interacts with SRRM2 (IntAct) [PMID 28877994]; SRRT (IntAct/BioGRID) [PMID 28877994, 33961781]; SSR1 (IntAct) [PMID 28877994]; SSUH2 (BioGRID) [PMID 33961781]; STOML2 (IntAct) [PMID 28877994]; STON2 (IntAct) [PMID 28877994]; STX17 (BioGRID) [PMID 33961781]; STXBP2 (BioGRID) [PMID 35831314]; SUCLA2 (BioGRID) [PMID 35831314]; TNS2 (IntAct/BioGRID) [PMID 25814554]; TRIM55 (IntAct/BioGRID) [PMID 31391242]; TRIM63 (IntAct/BioGRID) [PMID 31391242]; WASF3 (BioGRID) [PMID 33961781]; WDR5 (BioGRID) [PMID 33022573]; WFS1 (IntAct) [PMID 32814053]; XPO1 (BioGRID) [PMID 26673895]; ZRANB1 (BioGRID) [PMID 35944360].
EPS8L2 is in a complex with ABI1 (CORUM) [PMID 14565974]; SOS1 (CORUM) [PMID 14565974].